# DMRT1

Organism: Homo sapiens
Source: Harmonizome dataset Pathway Commons Protein-Protein Interactions
Set type: interacting protein
Association: protein-protein associations from low-throughput or high-throughput protein-protein interaction data
Measurement: association by data aggregation

doublesex and mab-3 related transcription factor 1. This gene is found in a cluster with two other members of the gene family, having in common a zinc finger-like DNA-binding motif (DM domain). The DM domain is an ancient, conserved component of the vertebrate sex-determining pathway that is also a key regulator of male development in flies and nematodes. This gene exhibits a gonad-specific and sexually dimorphic expression pattern. Defective testicular development and XY feminization occur when this gene is hemizygous. [provided by RefSeq, Jul 2008] (NCBI Entrez Gene Database, 1761)

Genes (1):
TRIM29

Link: http://www.ncbi.nlm.nih.gov/gene/1761
